Set: CMP2
Species: Saccharomyces cerevisiae
Database: YeastEnrichr library PPI Hubs BioGRID 2018
Set type: interaction partners of the named gene

Genes (56):
ROD1 YPL247C CNB1 GCN2 ATG13 CNA1 YBR225W DIG2 UBX7 SLM1 KIC1 MLF3 DHH1 HSC82 ATC1 NUP60 JIP4 CCR4 KSP1 RGC1 SKG3 KIN2 TDA1 CAF20 RCN1
RPN7 RGA2 IDH1 RTS2 ELM1 SLM2 RVB2 ZRG17 INP53 PAN1 ALY1 FRT1 SPT8 CMD1 CRZ1 SFB3 UBP8 SSB2 SRP40 PUF3 RPN1 UME6 TFB6 TEF4 RPN11
RPL4A RFC3 HSP82 STB1 ISW1 RCN2
